Organism: Mus musculus
Source: MSigDB 2026.2.Mm, GO biological process

Members (7):
Adk, Aprt, Dctd, Dnph1, Hprt1, Pgm2, Qng1

Gene list: GOBP_NUCLEOSIDE_SALVAGE
nucleoside salvage
Exact source: GO:0043174
